Organism: Danio rerio
Source: Gene Ontology annotations
Aspect: biological process
Evidence codes: IBA biological aspect of ancestor; IGI genetic interaction; IMP mutant phenotype

Genes annotated directly (2):
- bicdl1 (BICD family like cargo adaptor 1): acts upstream of or within, IGI with UniProtKB:A0JNT9 PMID:20360680 | involved in, IBA
- kif23 (kinesin family member 23): acts upstream of or within, IMP PMID:18313658

Genes annotated directly: involved in, IBA (11):
- bicdl2 (BICD family like cargo adaptor 2)
- htt (huntingtin)
- kif16bb (kinesin family member 16Bb)
- kif5aa (kinesin family member 5A, a)
- kif5c (kinesin family member 5C)
- ndel1a (nudE neurodevelopment protein 1-like 1a)
- ndel1b (nudE neurodevelopment protein 1-like 1b)
- si:ch211-235m3.5 (si:ch211-235m3.5)
- stard9 (StAR-related lipid transfer (START) domain containing 9)
- trak1a (trafficking protein, kinesin binding 1a)
- vamp7 (vesicle associated membrane protein 7)

Further genes annotated to more specific terms (4):
dtnbp1a, kif1ab, trim46a, trim46b

GO term: vesicle transport along microtubule
The directed movement of a vesicle along a microtubule, mediated by motor proteins. This process begins with the attachment of a vesicle to a microtubule, and ends when the vesicle reaches its final destination.
Identifier: GO:0047496
Synonyms: microtubule-based vesicle localization
Parent terms: is a organelle transport along microtubule; is a vesicle cytoskeletal trafficking
Child terms with annotated genes: synaptic vesicle transport along microtubule (3); retrograde neuronal dense core vesicle transport (1)
